Organism: Mus musculus
Source: TFLink, small-scale evidence

Targets (4):
- Ccnd1 (cyclin D1): inferred by curator [TRRUST]; PMID 17412698, 29087512
- Fgf3 (fibroblast growth factor 3): inferred by curator [TRRUST]; PMID 11504872, 29087512
- Pthlh (parathyroid hormone-like peptide): inferred by curator [TRRUST]; PMID 19759178, 29087512
- Trp53 (transformation related protein 53): inferred by curator [TRRUST]; PMID 21084391, 29087512

Transcription factor: Sox6 (SRY (sex determining region Y)-box 6)
